Organism: Homo sapiens
Source: Enrichr library PFOCR Pathways 2023
Set type: genes read from a pathway figure of a published paper
Resource: https://pfocr.wikipathways.org/

Genes (24):
- AXIN2 (axin 2)
- CTBP2 (C-terminal binding protein 2)
- DAAM2 (dishevelled associated activator of morphogenesis 2)
- DIXDC1 (DIX domain containing 1)
- DKK1 (dickkopf Wnt signaling pathway inhibitor 1)
- DKK3 (dickkopf Wnt signaling pathway inhibitor 3)
- DVL2 (dishevelled segment polarity protein 2)
- FOSL1 (FOS like 1, AP-1 transcription factor subunit)
- FZD1 (frizzled class receptor 1)
- FZD10 (frizzled class receptor 10)
- FZD7 (frizzled class receptor 7)
- FZD8 (frizzled class receptor 8)
- LRP5 (LDL receptor related protein 5)
- LRP6 (LDL receptor related protein 6)
- PRICKLE2 (prickle planar cell polarity protein 2)
- SFRP1 (secreted frizzled related protein 1)
- SFRP4 (secreted frizzled related protein 4)
- SOX17 (SRY-box transcription factor 17)
- TAX1BP3 (Tax1 binding protein 3)
- TLE4 (TLE family member 4, transcriptional corepressor)
- VANGL1 (VANGL planar cell polarity protein 1)
- WIF1 (Wnt inhibitory factor 1)
- WNT11 (Wnt family member 11)
- WNT5A (Wnt family member 5A)

Gene list: PMC4297187 F2
Study: PMC4297187
